Organism: Homo sapiens
Source: miEAA, MNDR precursor

microRNAs (1):
hsa-mir-19a

microRNA set: Acute erythroid leukemia
